Rho GTPase cycle (M4.14)
Homo sapiens, Blood transcription modules (Li and others, 2014)

Genes (10):
ARHGAP11A, ARHGAP19, CEP55, DDIAS, DEPDC1, DEPDC1B, E2F2, ECT2, PRC1, RACGAP1
